Set: PMC9574418-mmc6.xlsx-d28 K02 Vs K01 down-ENSEMBL Id
Species: Homo sapiens
Database: Enrichr library Rummagene signatures
Study: PMC9574418
Set type: gene sets mined from supplementary tables of open-access papers
Resource: https://rummagene.com/

Labelled down (32):
- ZNF558 (zinc finger protein 558)
- FAM24A (family with sequence similarity 24 member A)
- ZNF557 (zinc finger protein 557)
- ALDOC (aldolase, fructose-bisphosphate C)
- IGSF3 (immunoglobulin superfamily member 3)
- LMBRD2 (LMBR1 domain containing 2)
- PIWIL2 (piwi like RNA-mediated gene silencing 2)
- TSPAN9 (tetraspanin 9)
- PRRX1 (paired related homeobox 1)
- PTGR1 (prostaglandin reductase 1)
- TACC1 (transforming acidic coiled-coil containing protein 1)
- SHISA9 (shisa family member 9)
- MATN4 (matrilin 4)
- UQCRB (ubiquinol-cytochrome c reductase binding protein)
- ZFP3 (ZFP3 zinc finger protein)
- FAM24B (family with sequence similarity 24 member B)
- ZDHHC20 (zDHHC palmitoyltransferase 20)
- THUMPD2 (THUMP domain 2 tRNA and snRNA guanosine methyltransferase)
- RNF212 (ring finger protein 212)
- CORO7 (coronin 7)
- PCDHA6 (protocadherin alpha 6)
- TTN (titin)
- PLK5 (polo like kinase 5 (inactive))
- PCDHA8 (protocadherin alpha 8)
- APOLD1 (apolipoprotein L domain containing 1)
- LLPH (LLP homolog, long-term synaptic facilitation factor)
- GPAT2 (glycerol-3-phosphate acyltransferase 2, mitochondrial)
- PTK7 (protein tyrosine kinase 7 (inactive))
- NTAN1 (N-terminal asparagine amidase)
- TAC1 (tachykinin precursor 1)
- ZNF880 (zinc finger protein 880)
- CLMP (CXADR like cell adhesion molecule)
